KitReceptor
Rattus norvegicus, Institute of Bioinformatics, Enrichment Map gene sets

Note: members projected from human orthologs

Genes (64):
Jak3, Mapk8, Csf2rb, Socs6, Kitlg, Socs4, Fgr, Src, Raf1, Stat5b, Tnfrsf10b, Stat5a, Fes, Grb2, Prkca, Mapk14, Yes1, Gsk3b, Tec, Sos1, Atf2, Crkl, Rela, Lyn, Rps6,
Jun, Fyn, Spred1, Mad2l1, Grap, Abl1, Epor, Wipf1, Mitf, Mtor, Shc1, Eif4ebp1, Hck, Sh3kbp1, Gys1, Cltc, Akt1, Hras, Pik3r2, Ptpn11, Rps6ka1, Plcg1, Matk, Pik3r1, Spred2,
Crk, Kit, Cbl, Dok1, Socs5, Jak2, Mapk1, Cblb, Inpp5d, Stat1, Rasa1, Prkcb, Socs1, Il7r
